RRP1 (Homo sapiens): relations recorded in curated interaction databases

RRP1 interacts with AHI1 (BioGRID) [PMID 35821088]; ANAPC15 (BioGRID) [PMID 33961781]; ANKRD50 (BioGRID) [PMID 33961781]; ARGLU1 (IntAct) [PMID 30698747]; ATG16L1 (BioGRID) [PMID 30196744]; AURKAIP1 (IntAct/BioGRID) [PMID 29568061]; BARD1 (BioGRID) [PMID 22990118]; BIRC3 (BioGRID) [PMID 30948266]; BTNL9 (BioGRID) [PMID 33961781]; C19orf38 (BioGRID) [PMID 33961781]; C1QBP (BioGRID) [PMID 32877691]; CA14 (BioGRID) [PMID 26186194]; CCNF (BioGRID) [PMID 33729478]; CDH5 (IntAct/BioGRID) [PMID 28514442]; CHCHD1 (BioGRID) [PMID 32877691]; CHCHD2 (BioGRID) [PMID 33961781]; CHD3 (BioGRID) [PMID 28977666]; CHD4 (BioGRID) [PMID 28977666]; CHMP4C (BioGRID) [PMID 31586073]; CHST5 (BioGRID) [PMID 33961781]; CHST8 (IntAct/BioGRID) [PMID 26186194, 28514442, 33961781]; CLEC3A (IntAct/BioGRID) [PMID 28514442]; CLK3 (IntAct/BioGRID) [PMID 32707033]; CLMP (IntAct/BioGRID) [PMID 28514442]; DDOST (BioGRID) [PMID 35271311].
RRP1 interacts with DDRGK1 (BioGRID) [PMID 32160526, 32807901]; DGCR8 (BioGRID) [PMID 33961781]; DNAJC15 (BioGRID) [PMID 33957083]; DNAJC19 (BioGRID) [PMID 33957083]; DOT1L (BioGRID) [PMID 35850772]; DRG1 (BioGRID) [PMID 35271311]; E2F4 (BioGRID) [PMID 35253629]; EFNB1 (BioGRID) [PMID 33961781]; EPHA1 (IntAct/BioGRID) [PMID 28514442, 33961781]; ESR1 (IntAct/BioGRID) [PMID 31527615]; ESR2 (IntAct/BioGRID) [PMID 21182203, 29509190]; EZH1 (BioGRID) [PMID 33961781]; FAM234A (BioGRID) [PMID 33961781]; FAM234B (IntAct/BioGRID) [PMID 28514442]; FBXW7 (BioGRID) [PMID 33658012]; FHIP1B (IntAct) [PMID 34882091]; FHIP2B (IntAct) [PMID 34882091]; FNTA (IntAct/BioGRID) [PMID 24981860]; GABARAP (IntAct) [PMID 20562859]; GABARAPL2 (IntAct) [PMID 20562859]; GAGE5 (BioGRID) [PMID 33961781]; GRSF1 (BioGRID) [PMID 32877691]; GYPA (BioGRID) [PMID 33961781]; H2AC4 (BioGRID) [PMID 27248496]; H2AC8 (BioGRID) [PMID 27248496].
RRP1 interacts with H3-3A (BioGRID) [PMID 36089195]; H3-3B (BioGRID) [PMID 36089195]; H4C1 (BioGRID) [PMID 27248496, 30804502]; H4C11 (BioGRID) [PMID 27248496, 30804502]; H4C12 (BioGRID) [PMID 27248496, 30804502]; H4C13 (BioGRID) [PMID 27248496, 30804502]; H4C14 (BioGRID) [PMID 27248496, 30804502]; H4C15 (BioGRID) [PMID 27248496, 30804502]; H4C16 (BioGRID) [PMID 27248496, 30804502]; H4C2 (BioGRID) [PMID 27248496, 30804502]; H4C3 (BioGRID) [PMID 27248496, 30804502]; H4C4 (BioGRID) [PMID 27248496, 30804502]; H4C5 (BioGRID) [PMID 27248496, 30804502]; H4C6 (BioGRID) [PMID 27248496, 30804502]; H4C8 (BioGRID) [PMID 27248496, 30804502]; H4C9 (BioGRID) [PMID 27248496, 30804502]; HABP4 (BioGRID) [PMID 28695742]; HOOK2 (IntAct) [PMID 34882091]; HSCB (IntAct/BioGRID) [PMID 28380382]; HSPA8 (BioGRID) [PMID 32687490]; IFI16 (IntAct/BioGRID) [PMID 25665578, 25693804]; IFI27L1 (BioGRID) [PMID 33961781]; JUN (IntAct) [PMID 25609649]; KPNA3 (BioGRID) [PMID 35271311]; LINC02910 (BioGRID) [PMID 33961781].
RRP1 interacts with LMBR1L (BioGRID) [PMID 31073040]; LMNA (BioGRID) [PMID 32344865]; LMNB1 (BioGRID) [PMID 35271311]; LRRC59 (BioGRID) [PMID 32788342]; MAFB (BioGRID) [PMID 31822558]; MAK16 (IntAct/BioGRID) [PMID 28514442, 33961781]; MAP1LC3A (IntAct) [PMID 20562859]; MDM2 (BioGRID) [PMID 24124579]; MED20 (IntAct/BioGRID) [PMID 25281560]; MED4 (IntAct/BioGRID) [PMID 25281560]; MEN1 (BioGRID) [PMID 35850772]; MEPCE (BioGRID) [PMID 29845934]; METTL17 (BioGRID) [PMID 32877691]; MNDA (IntAct/BioGRID) [PMID 25665578]; MOGS (BioGRID) [PMID 33961781]; MRPL58 (BioGRID) [PMID 32877691]; MYC (BioGRID) [PMID 35013218, 36424410]; MYCN (BioGRID) [PMID 35013218]; NCL (BioGRID) [PMID 27049334]; NECTIN4 (IntAct/BioGRID) [PMID 26186194, 28514442]; NEUROG3 (IntAct/BioGRID) [PMID 28514442, 33961781]; NFX1 (BioGRID) [PMID 31059266]; NGRN (BioGRID) [PMID 32877691]; NIFK (BioGRID) [PMID 35271311]; NPM1 (BioGRID) [PMID 33961781].
RRP1 interacts with NPTN (BioGRID) [PMID 33961781]; NR2C2 (BioGRID) [PMID 30463901]; NUPR1 (BioGRID) [PMID 32780723]; OASL (IntAct/BioGRID) [PMID 30833792]; OBSL1 (BioGRID) [PMID 24711643]; OGT (BioGRID) [PMID 32994395]; OST4 (BioGRID) [PMID 35271311]; PACC1 (IntAct/BioGRID) [PMID 28514442]; PAN2 (BioGRID) [PMID 23398456]; PCBP1 (BioGRID) [PMID 27684187]; PLEKHA4 (BioGRID) [PMID 31091453]; PNKD (IntAct/BioGRID) [PMID 26186194, 28514442]; PNMA8A (BioGRID) [PMID 33961781]; PTK2 (IntAct/BioGRID) [PMID 32707033]; RACK1 (BioGRID) [PMID 35271311]; RAD18 (BioGRID) [PMID 31076518]; RAF1 (BioGRID) [PMID 36244648]; RARA (BioGRID) [PMID 33961781]; RBM4B (BioGRID) [PMID 33961781]; RECQL4 (BioGRID) [PMID 29229926]; RIOK1 (BioGRID) [PMID 21081503]; RIOX2 (BioGRID) [PMID 24981860]; RNF2 (BioGRID) [PMID 24457600]; RNF4 (BioGRID) [PMID 29180619]; RPL14 (BioGRID) [PMID 33961781].
RRP1 interacts with RPL18 (IntAct/BioGRID) [PMID 28514442]; RPL3 (BioGRID) [PMID 33961781]; RPL31 (BioGRID) [PMID 34079125]; RPN1 (BioGRID) [PMID 35271311]; RPN2 (BioGRID) [PMID 35271311]; RPS6 (IntAct/BioGRID) [PMID 29568061, 34079125]; RPS8 (BioGRID) [PMID 33961781]; RRP1B (IntAct) [PMID 20926688]; SCARNA22 (BioGRID) [PMID 22751105]; SCN2B (IntAct/BioGRID) [PMID 26186194, 28514442, 33961781]; SERBP1 (BioGRID) [PMID 28695742]; SIRT7 (BioGRID) [PMID 22586326]; SLC15A3 (IntAct/BioGRID) [PMID 30833792]; SMARCB1 (IntAct) [PMID 30108113]; SMURF1 (BioGRID) [PMID 34662580]; SOX2 (BioGRID) [PMID 34732716]; SPANXN2 (IntAct/BioGRID) [PMID 32296183]; SRP19 (BioGRID) [PMID 35271311]; SRPK2 (IntAct/BioGRID) [PMID 26167880, 32707033]; SRPK3 (IntAct/BioGRID) [PMID 32707033]; STAU1 (BioGRID) [PMID 29395067, 30948266]; TBK1 (BioGRID) [PMID 37506885]; TMSB4Y (BioGRID) [PMID 33961781]; TNFRSF13B (IntAct/BioGRID) [PMID 28514442, 33961781]; TNFSF12 (BioGRID) [PMID 33961781].
RRP1 interacts with TPX2 (BioGRID) [PMID 33961781]; TRIM31 (BioGRID) [PMID 34650049]; TRIM67 (BioGRID) [PMID 36215168]; UBE2O (BioGRID) [PMID 35271311, 36273042]; VSIG1 (IntAct/BioGRID) [PMID 28514442, 33961781]; VTN (IntAct/BioGRID) [PMID 28514442, 33961781]; ZC3H18 (BioGRID) [PMID 29298432]; ZRANB1 (BioGRID) [PMID 35944360].